positive regulation of lyase activity (GO:0051349)
Mus musculus, miEAA, GO Annotations indirect mature

microRNAs (6):
mmu-miR-3470b mmu-miR-1896 mmu-miR-3113-5p mmu-miR-3087-3p mmu-miR-3085-3p mmu-miR-3064-5p
